Organism: Rattus norvegicus
Source: Gene Ontology annotations
Aspect: biological process
Evidence codes: IDA direct assay; IEA electronic annotation; IMP mutant phenotype; ISO sequence orthology

Genes annotated directly (5):
- Acot4 (acyl-CoA thioesterase 4): involved in, IEA; ISO
- Got1 (glutamic-oxaloacetic transaminase 1): involved in, IMP PMID:7562489
- Got2 (glutamic-oxaloacetic transaminase 2): involved in, IDA PMID:14522984
- Grhpr (glyoxylate and hydroxypyruvate reductase): involved in, IDA PMID:2689175
- Mthfd2l (methylenetetrahydrofolate dehydrogenase (NADP+ dependent) 2-like): involved in, IEA

Further genes annotated to more specific terms (86):
- D2hgdh (D-2-hydroxyglutarate dehydrogenase)
- Ddo (D-aspartate oxidase)
- Mdh1 (malate dehydrogenase 1)
- Tat (tyrosine aminotransferase)
- Adss2 (adenylosuccinate synthase 2)
- Pycr2 (pyrroline-5-carboxylate reductase 2)
- Nags (N-acetylglutamate synthase)
- Pck2 (phosphoenolpyruvate carboxykinase 2 (mitochondrial))
- Me3 (malic enzyme 3)
- Aspa (aspartoacylase)
- Suclg1 (succinate-CoA ligase GDP/ADP-forming subunit alpha)
- Aldh18a1 (aldehyde dehydrogenase 18 family, member A1)
- Gclm (glutamate cysteine ligase, modifier subunit)
- Folh1 (folate hydrolase 1)
- Kmo (kynurenine 3-monooxygenase)
- Th (tyrosine hydroxylase)
- Glul (glutamate-ammonia ligase)
- Dld (dihydrolipoamide dehydrogenase)
- Fahd1 (fumarylacetoacetate hydrolase domain containing 1)
- L2hgdh (L-2-hydroxyglutarate dehydrogenase)
- Mdh1b (malate dehydrogenase 1B)
- Nit2 (nitrilase family, member 2)
- Gpt2 (glutamic--pyruvic transaminase 2)
- Rimklbl1 (ribosomal modification protein rimK-like family member B like 1)
- Slc38a8 (solute carrier family 38, member 8)
- Htt (huntingtin)
- Atic (5-aminoimidazole-4-carboxamide ribonucleotide formyltransferase/IMP cyclohydrolase)
- Dlst (dihydrolipoamide S-succinyltransferase)
- Mdh2 (malate dehydrogenase 2)
- Me1 (malic enzyme 1)
- Dhfr (dihydrofolate reductase)
- Phyh (phytanoyl-CoA 2-hydroxylase)
- ENSRNOG00000064101
- Mthfd1 (methylenetetrahydrofolate dehydrogenase, cyclohydrolase and formyltetrahydrofolate synthetase 1)
- Lipf (lipase F, gastric type)
- Aldh1l1 (aldehyde dehydrogenase 1 family, member L1)
- Sucla2 (succinate-CoA ligase ADP-forming subunit beta)
- Rimkla (ribosomal modification protein rimK-like family member A)
- Asl (argininosuccinate lyase)
- Pycr1 (pyrroline-5-carboxylate reductase 1)
- Aldh1a1 (aldehyde dehydrogenase 1 family, member A1)
- Shmt1 (serine hydroxymethyltransferase 1)
- Mthfd1-ps1 (methylenetetrahydrofolate dehydrogenase, cyclohydrolase and formyltetrahydrofolate synthetase 1, pseudogene 1)
- Kgd4 (alpha-ketoglutarate dehydrogenase subunit 4)
- Hoga1 (4-hydroxy-2-oxoglutarate aldolase 1)
- Bloc1s6 (biogenesis of lysosomal organelles complex 1 subunit 6)
- Ogdhl (oxoglutarate dehydrogenase L)
- Ass1 (argininosuccinate synthase 1)
- Suclg2 (succinate-CoA ligase GDP-forming subunit beta)
- Srd5a2 (steroid 5 alpha-reductase 2)
- Aasdhppt (aminoadipate-semialdehyde dehydrogenase-phosphopantetheinyl transferase)
- Acsf3 (acyl-CoA synthetase family member 3)
- Ggt1 (gamma-glutamyltransferase 1)
- Fahd2a (fumarylacetoacetate hydrolase domain containing 2A)
- Cyp19a1 (cytochrome P450, family 19, subfamily a, polypeptide 1)
- Sdhb (succinate dehydrogenase complex iron sulfur subunit B)
- Cs (citrate synthase)
- Folr1 (folate receptor alpha)
- Mthfs (methenyltetrahydrofolate synthetase)
- Haao (3-hydroxyanthranilate 3,4-dioxygenase)
- Col6a1 (collagen type VI alpha 1 chain)
- Glud1 (glutamate dehydrogenase 1)
- Rimklb (ribosomal modification protein rimK-like family member B)
- Gad1 (glutamate decarboxylase 1)
- Ido1 (indoleamine 2,3-dioxygenase 1)
- Ogdh (oxoglutarate dehydrogenase)
- Gls (glutaminase)
- Idh2 (isocitrate dehydrogenase (NADP(+)) 2)
- Sdha (succinate dehydrogenase complex flavoprotein subunit A)
- Acly (ATP citrate lyase)
- Nat8l (N-acetyltransferase 8-like)
- Gad2 (glutamate decarboxylase 2)
- Fh (fumarate hydratase)
- Gclc (glutamate-cysteine ligase, catalytic subunit)
- Aldh1l2 (aldehyde dehydrogenase 1 family, member L2)
- Abat (4-aminobutyrate aminotransferase)
- Qprt (quinolinate phosphoribosyltransferase)
- Dglucy (D-glutamate cyclase)
- Pck1 (phosphoenolpyruvate carboxykinase 1)
- Mtrr (5-methyltetrahydrofolate-homocysteine methyltransferase reductase)
- Idh1 (isocitrate dehydrogenase (NADP(+)) 1)
- Cmpk1 (cytidine/uridine monophosphate kinase 1)
- Kynu (kynureninase)
- Aldh5a1 (aldehyde dehydrogenase 5 family, member A1)
- Oat (ornithine aminotransferase)
- Acot8 (acyl-CoA thioesterase 8)

GO term: dicarboxylic acid metabolic process
The chemical reactions and pathways involving dicarboxylic acids, any organic acid containing two carboxyl (COOH) groups or anions (COO-).
Identifier: GO:0043648
Synonyms: dicarboxylate metabolic process; dicarboxylate metabolism; dicarboxylic acid metabolism
Parent terms: is a carboxylic acid metabolic process
Child terms with annotated genes: 2-oxoglutarate metabolic process (14); succinate metabolic process (10); fumarate metabolic process (1); oxaloacetate metabolic process (10); malate metabolic process (10); aspartate metabolic process (10); glutamate metabolic process (26); 10-formyltetrahydrofolate metabolic process (4); phthalate metabolic process (4); oxalate metabolic process (1); dicarboxylic acid catabolic process (23); dicarboxylic acid biosynthetic process (11); dihydrofolate metabolic process (2); folic acid metabolic process (9); quinolinate metabolic process (6); tartrate metabolic process (1)
